negative regulation of TORC2 signaling
Rattus norvegicus, Gene Ontology annotations

Any process that stops, prevents or reduces the frequency, rate or extent of TORC2 signaling.

Identifier: GO:1903940
Synonyms: down regulation of TORC2 signal transduction; down regulation of TORC2 signaling; down-regulation of TORC2 signal transduction; down-regulation of TORC2 signaling; downregulation of TORC2 signal transduction; downregulation of TORC2 signaling
Parent terms: is a negative regulation of TOR signaling; is a regulation of TORC2 signaling
Regulates: negatively regulates TORC2 signaling
Aspect: biological process
Evidence codes: ISO sequence orthology; ISS sequence or structural similarity

Genes annotated directly (3):
- Deptor (DEP domain containing MTOR-interacting protein): involved in, ISO
- Gsk3b (glycogen synthase kinase 3 beta): involved in, ISS; ISO
- Rps6kb1 (ribosomal protein S6 kinase B1): involved in, ISS; ISO
